Gene list: Thyroid cancer medullary
Species: Homo sapiens
Database: Enrichr library Rare Diseases AutoRIF ARCHS4 Predictions
Set type: genes associated with a disease
Resource: https://amp.pharm.mssm.edu/geneshot/

Genes (200):
KHSRP, TRIM25, NELFB, SDF4, XAB2, TRRAP, ATXN7L3, RAB5C, LMNB1, SF1, SZRD1, SMG5, MGAT4B, HCFC1, MYO9B, ZFP91, ATP13A3, TATDN2, UBE3C, WDR1, SBNO2, TBC1D9B, LARP1, CCAR2, FAM168B,
ARFGEF2, USP19, UPF1, TM9SF3, NCOR2, TRAF7, PRRC2A, SBF1, MGAT1, CDC42BPB, KDM5C, HIRA, RRBP1, PSMD3, POLR2A, RPTOR, DOT1L, NFE2L1, CLCN7, LMNB2, NUMA1, TNIP1, SLC39A7, ARHGEF2, GANAB,
FAM120A, MINK1, INCENP, HDLBP, AKT1S1, PTBP1, GATAD2A, GRINA, CLPTM1, TRIP12, PRPF19, INPPL1, PRKCSH, GNB1, SLC38A10, ZDHHC5, CHPF2, CNOT3, EIF4G1, TRAPPC10, FURIN, PCNX3, TGOLN2, DLST, EEF2,
CPSF7, NOP9, UBR4, MYH9, TLN1, PNPLA6, ACIN1, HMGXB3, ACTN4, NUCB1, SCAF1, SYMPK, ABCC1, HNRNPL, KLF16, PKM, PPP6R1, AP1B1, SART1, MLEC, CHERP, PTPN23, OGFR, CCDC71, RAPGEF1,
EIF3B, SP1, PIP5K1A, PLXNB2, SEC61A1, MAZ, FBRS, CHMP4B, MOGS, SRCAP, LAMP1, SEPTIN9, PHRF1, SURF4, CENPB, SENP3, APH1A, LASP1, ERF, WDR81, TMEM63B, IRAK1, CLUH, PES1, INTS1,
REXO1, INF2, GAK, CERS2, DCAF15, FBXL19, MAFG, ATXN2L, TMEM127, GCN1, CARM1, DHX38, TRIM28, UBTF, HNRNPUL1, BLTP2, CMTR1, NPLOC4, RAVER1, ANKRD52, ISY1-RAB43, PLEKHM2, GTF3C1, TBC1D2B, KHNYN,
AP3D1, PRPF8, BAG6, HDGF, ATXN1L, CAPNS1, DHX37, NACC1, PACSIN2, P4HB, SEC16A, SUPT6H, STRN4, ANAPC2, CIC, GNB2, SMARCD2, UBE2Z, CNOT1, ATP1A1, NDST1, POM121, CLTC, IGF2R, NAGLU,
PIEZO1, TAF15, U2AF2, HUWE1, TAOK2, PLCB3, SLC4A2, RAB35, ABL1, ARHGEF11, DNM2, ZC3H7B, AKT1, NIBAN2, EIF4H, ADAR, PI4K2B, MAPKAPK2, CALR, HTT, SRRM2, LRRC59, RAD23B, FLII, FLNA
